Organism: Mus musculus (genes given as human orthologs)
Source: Harmonizome dataset Allen Brain Atlas Adult Mouse Brain Tissue Gene Expression Profiles
Set type: tissue
Association: gene-tissue associations by differential expression of gene across tissues
Measurement: gene expression by in situ hybridization

High expression (1633):
TBKBP1, MYO18A, PLSCR5, PARVB, EXOC3L2, RPF1, CNDP1, AXIN1, GARNL3, KLRG1, BLTP3A, JMJD8, PEAR1, PTCHD1, ASIC2, PRORP, PARP1, SETD7, KPNA2, TMEM150C, AURKB, BIN3, TRPM1, SH3PXD2A, HILPDA,
SYCP3, ADAM17, ITGAL, CCDC34, TENT5D, PPP1R3A, TRMT10B, NEK6, CDC16, HEATR5A, GREB1L, TXNDC8, RRAGB, PFKFB1, SPATA20, LIPM, ITGAE, UTP14C, CRH, ELF4, KRT35, GABRG1, IRF7, DNAH11, PIK3C3,
C1orf210, GPR26, ALLC, MED19, OVCA2, STAC, CD5, ENGASE, CRABP2, GPR45, RETN, MCM3, BPIFA3, EFR3B, ZC3HAV1L, PTPMT1, TRIB1, OR2C1, PATL2, CETN2, THADA, PARPBP, PLA1A, ZNF462, TMC6,
SNX14, ELAC2, ENO1, DSG2, RIBC1, ACSL1, C18orf32, TSHB, DECR1, SMOC2, PEX5L, CD300LG, RTTN, FAM170A, IQCJ, SPMAP2L, ARRDC2, KMT2C, ADAMTS16, ANO2, GBA1, GPSM3, MCM6, IL10RA, MANBAL,
PALB2, ASF1B, CLDND2, ENTREP1, HTR2A, PAQR8, OR11A1, CAMK1, KRT4, HSPA12B, TMEM114, AGR3, SCARB2, RASSF2, ENPP4, HACD1, RGS19, TOPBP1, POU4F3, SPOPL, SPAG9, MAGEB18, SLC22A13, B3GALT1, ACP6,
IBTK, METTL26, TMEM169, GJD2, PLAC8, GAPDH, SEMA4F, ZFAND2B, DERL3, SH3BGRL2, TUT1, BRCA1, KCNJ12, ZNF408, RPL7A, IL20RA, LYRM4, TAGLN3, ZNF786, GALNT18, PTCRA, PSEN1, CMSS1, AIF1, KCNG1,
GSX2, TRPV1, C1QTNF9B, TRAK1, FJX1, VRTN, TESK1, DPYSL4, CD164, TOR4A, SMARCAL1, APOC2, MPDZ, ZNF438, FHIP2A, ESF1, ADAM19, KLB, KLHL38, MYO6, VEPH1, IFT54, HEATR6, FRS3, ZDHHC21,
P2RY14, AWAT1, HOXD3, GSDMD, MTF1, RNF7, PRSS35, CNTNAP2, DND1, UBE2Z, TTC34, KRTCAP2, CCNDBP1, CXCL3, LOC100129361, DBT, DNAAF9, PLCXD2, NRCAM, CATSPERB, TMUB2, WBP2NL, LRRC10, GPRIN2, OR51F2,
MKI67, ADAMTS10, STK3, G6PC1, ELMOD3, PMEL, APOE, GFER, ATP1B4, AIPL1, MAML3, B4GALNT2, GBE1, MEIS3, OS9, MFSD6, ZBTB21, RAD9B, NUP133, GALNT15, PRSS33, TEX55, DNMT3A, ABHD8, DDX11,
KCNA6, AIFM2, SMIM14, RGS17, MALSU1, RHOA, HSPA13, AJAP1, ZNF750, NAA60, C16orf78, POLR3E, TGM4, BEAN1, GPR139, PURG, SH3RF3, BPIFB2, SLAMF6, KDM2A, POU4F1, GRAMD2B, DCDC1, OR2T6, CDKAL1,
PGM1, JKAMP, EIF4EBP3, RBM19, CYP2C18, ACACA, ABTB2, SAXO1, UNC5B, DRC10, ATAD2, MLXIPL, RIMS4, OBI1, ARMC7, IGF2R, ZC3H11D, INSIG1, TMC1, AGO2, PDE4B, TMEM204, FRMD4B, GEMIN5, IQCK,
TWNK, ZNF628, ZNF496, LSM14B, PASK, SLC35F6, SGO2, NOP16, COPS3, PTK7, TAFAZZIN, CDKN2B, DPT, AMPD3, SLC35G2, SLC1A2, LGI2, OAZ2, ZNF362, TRAM2, JUNB, SERPINI1, DNAJC6, CD84, DOK5,
TRAF4, REM1, SGF29, RAD54L2, BACE2, SLC2A5, CRIP1, TMEM60, IFNG, ZNF618, UTS2B, RBM4B, KCNJ16, TAF11, TMCO4, DSC1, LHX5, EIF2S3, RFTN2, EEA1, YJU2B, QNG1, LMO2, ADAM11, ARHGEF17,
MORF4L1, ABHD11, KCP, TMPRSS11F, BCAP31, CHMP2A, MAST4, THUMPD2, SYT8, TRMT6, RNF222, BRAP, SORT1, CD274, RAB26, SLC2A4, CHURC1, SLC9A6, KIF1A, PREB, PRDM14, AKAP6, PIGW, PRPH2, UBE2W,
FAM171A2, DBNL, RRAGC, PFN1, SACK1C, PCNX3, MPZ, NECAB2, TCFL5, GTF2B, RAD54L, ZNF639, TAFA5, ERCC6L, TUT4, ZDHHC22, KLHL28, NMU, HOXD12, ZNF235, MTR, PKN2, OCM, MAPRE1, LRWD1,
RASGRP3, CAVIN1, STBD1, TNNT2, ANO9, PRPF40B, LRRC10B, ATP2C2, SLC18A1, XKR5, GRIN3B, SCN7A, TBC1D31, RAB20, IL5RA, LYZL1, MRPL57, SFRP4, SLC33A2, HOXC4, DMBT1, C10orf62, FASTKD2, UTP15, MOK,
ALX1, RUFY4, CTF1, CALB1, NDUFAF1, MGAT5B, CBX2, TMEM163, VEGFB, SERPINF1, COL24A1, NEFL, RBBP4, BIRC3, KLC4, CASKIN2, GPER1, RBP4, SLC35B4, GAB3, PNPT1, HSD3B1, KCNE3, FHIT, AFM,
CD80, ZNF48, RAD54B, AQR, EMILIN3, LYG2, OLIG3, PHF21B, THRA, PCSK4, LY6G5C, KMO, SUCNR1, BTBD1, CASP8AP2, RNF213, TMC4, MAF1, DNMT3B, LETMD1, CASS4, ABHD10, TAF1D, EPB41L1, OR1M1,
ROPN1L, ZNF524, RHOB, RNF115, ELL3, IGF1, RAB11FIP5, SEMA6C, SDR16C5, TAS2R38, DMAC2L, C1GALT1C1, FAN1, PLD5, CNIH3, H3C8, MTMR7, ZFX, KLF7, GAMT, GATAD1, SAMD4A, MINDY1, EPHB4, REG3G,
CEBPG, EIF3F, LIG1, C3orf52, MSMO1, CPSF2, ERAS, BCAT2, EIF4ENIF1, ATP11A, DENND4A, PPM1D, PUS3, TMF1, CTSV, CLASP2, CBX8, PLA2G4A, GPT, QPRT, UCK1, IL12RB1, IFNGR1, ACTA2, MGARP,
SLC39A9, AGPAT2, ERICH1, TEX28, NTF4, PLEKHG4, CREB3L1, FBXO17, CCDC66, PIK3R5, SNTG1, SETBP1, ZNF513, PLA2G4F, CHST3, CLCN3, SRGAP1, PLIN4, SINHCAF, ADAMTS13, REG1B, FAM170B, SIN3A, OSR2, S100A10,
FAM217A, ADI1, GNAZ, FOXR1, BAZ2A, FIGNL1, PRRG4, PRODH2, UGT2A3, SLU7, SHISAL1, FMO3, UROD, ENDOG, BSND, RPL4, PCGF3, DENND2C, ARHGAP42, COL19A1, MYRFL, RAB22A, SLC51A, OCIAD2, BMPR2,
SPECC1, BIVM, F7, PID1, TGFBR3, NODAL, KCNRG, LGR5, TTC9, LRRC34, WDR31, HGS, LRRC72, MARS1, HPCA, ROMO1, ZFYVE9, FSIP1, ACSM4, MAP4K5, DSE, MTNAP1, NDUFB2, COP1, YPEL5,
YTHDC2, KLHL25, SLC6A15, CNTN4, LRRIQ4, CTSW, RAB29, MRPL30, CCT4, GCNT2, RUNDC1, IGFBP3, PHF12, IFT70A, PRKCH, SLCO6A1, PHYKPL, SPN, TLK1, TMEM160, HUNK, KCNMB2, UBQLN3, OGFOD3, PRKCA,
L3HYPDH, BCORL1, SURF1, CRTAC1, PIGV, ADRA1D, MBD4, ABCA4, TRIM63, SYT1, PNRC1, ANKRD61, SCTR, SPATA3, STMN4, APLF, CCNE2, NKG7, NDUFA2, PFAS, FMC1, WDR72, RHBDF1, DCTD, C11orf58,
BPNT1, UBE2D1, PXMP4, RNF20, COL9A1, LOC101929327, TBX6, PATZ1, NIPA1, ZPR1, XRN2, GSTM4, SCEL, HAUS2, RRAS, RYK, EMD, GPR142, POU2F3, HPX, PARD6G, RCL1, TADA2B, ODAM, BPNT2,
ABLIM2, ZFP41, PNPLA6, OTOL1, FGD4, CPNE4, GPHB5, TOP2A, NPVF, SLC6A6, FCER1A, GABRA6, ERBIN, ZNRD2, ST8SIA4, MPP4, WNT7A, SALL3, SKA1, IRAK1, ZNF366, TNK1, GLRA2, ELOA, KRT31,
RPUSD4, OR10V1, SEMA4C, APBB3, PDPN, SLAMF1, HAO2, ATOSB, NDUFAF2, TSR3, SPRR1A, VPS35L, SHISAL2B, GP2, AMOTL1, DHRS9, TFPI, TULP4, ANKRD33, DRAM2, DNAAF2, LPO, RWDD2B, CCSER2, MUM1,
NOL7, CYB561D1, NANS, PCBP3, GIMAP8, COA8, ZNHIT2, NAGA, ZDHHC9, UBASH3A, CFAP36, ATP5F1C, DDAH2, SLA, ARF4, GAB1, ASCC3, CCNA1, GNG3, GPR75, MON1A, PRELID3A, GFAP, CRACR2B, TCTA,
DMRTA1, GALM, DLGAP3, PTS, PTPN20, WDR18, PARN, LIN54, NOC3L, TIMM22, PPY, GIMAP4, LEPROT, DMC1, TMEM97, ZNF358, MC3R, COX16, EBP, DSTN, COL25A1, VWA5B1, MORN3, OR1S1, BACH2,
LCN10, OR10Q1, AKT1S1, NATD1, CLASP1, LAMTOR1, HOXD8, ABCC5, ALAS2, TRAPPC3L, PLCL1, GCNT3, TRIM26, MED18, SARS1, ZNF827, CELSR1, SEC63, NHP2, GTPBP8, DYDC2, DEPDC5, GPANK1, KLHDC2, MYB,
LETM2, MSH6, GPR158, ADHFE1, PALM2AKAP2, LRRC15, PSENEN, SAMD15, FAM120A, BUB1, DENND4B, PSME2, APBB2, DBP, LCN9, TBPL2, UBE2N, CCT7, GUCY1B1, HDDC3, LIN7A, PTPRT, POGLUT2, ZNF3, ARID4B,
EXOC5, WNT8B, TNNI3, KIT, ITLN1, RBBP5, EARS2, ZBTB6, DNAJB4, G6PD, CCNL1, TBX21, LRRC8A, SULT4A1, SGSM3, C2orf42, RNF152, DUSP2, FMN1, IP6K2, RANBP1, ZNF865, REC114, LRP2BP, ZNF665,
PWP1, CDC50B, DCST1, RPL30, MAP3K11, KIF13A, UGT2B28, SZT2, EVPL, ASPG, NUF2, RAB39A, APLNR, RAB6B, DENND10, PAK6, CNNM1, SPTSSA, ACTR3, BTBD3, FNDC11, ZNF251, SMC5, INTS6L, CYB5A,
NR1H3, CEP164, KXD1, SNF8, CDC42EP5, HIKESHI, PTPN18, SMPD1, RPS8, OR13J1, SLC23A3, NOD2, SERAC1, PEX7, FADS3, GPR183, CDC5L, PDE8A, PSMB1, CACNB3, SARDH, PHKB, ZC3H12C, KANSL2, SLC24A4,
SLC38A9, CNTN6, GALNT1, OPA3, UBXN1, ATP5F1A, RPH3A, ZC3H6, TMEM54, MOCOS, PIK3CA, CIMAP1A, HOXD4, ERAP1, TPPP3, EPB41L5, C16orf95, TMEM171, WDR25, PKD1L2, TEDC2, DPAGT1, CST7, MYOT, WDR76,
ANKK1, TMEM220, CLDN12, GAL, P2RX4, ME1, XPNPEP2, DYNC1LI2, AKNAD1, MYPN, NR2C2, KIF2A, GTF3C4, ADAMTS14, FUT4, TMEM266, IRAK1BP1, SLC25A11, APCS, IHO1, AIRE, KANK3, USP53, PAK2, SPMIP8,
CASR, SLC4A9, TROAP, ZNF503, AURKAIP1, DHCR7, CFAP20, PITPNM3, MIP, TMC3, NDRG2, BDP1, RASA1, EPPIN-WFDC6, HDHD3, HDAC5, FAM178B, KRTAP15-1, REEP6, ELOC, ZNF518A, CNIH1, COPS6, FAH, FOSL2,
HINFP, TMEM186, STAT5A, RPAP1, TSSK3, FXR1, SHH, UBR4, KPNB1, MEN1, HIVEP1, PRDM2, FGF19, ATXN7L3, SLC10A5, GPR153, KRT1, RACK1, DNAJB7, RAB33B, APOB, SPEN, SNAP29, ZBTB39, STK38L,
PDCL, NAA25, DEPDC7, PROM2, SNCG, APAF1, HEXA, SGK2, FOXL1, PCCB, TNNI3K, NME4, METTL14, FOXO4, CREG2, CP, FSTL1, C1orf21, LIG3, SPINT4, LCA5L, C2orf81, PRDM10, TRIP13, NEUROG2,
ZNF2, RABL3, ZDHHC4, HELZ, NDST2, CD48, HYPK, TIGD4, ARMCX5, MYL12B, PLA2G1B, ALG9, TLE6, RPL15, SAMD3, MYOZ1, EIF4G3, NCOA4, KCNJ8, PDRG1, EIF3D, BAZ2B, GOLGB1, ETNK1, CETN3,
SMURF1, ACTR5, COL4A3, TAAR2, DNAH8, HGH1, CENPF, ISG15, PXYLP1, BEND3, LILRB3, SEMA3B, EZH1, ASPHD2, KLHL34, TMED5, MYH7, NFAM1, TPST2, ATP6V0B, NPAS4, SUOX, GDF15, TEX2, SMTNL2,
CCS, IL17RD, ALDH9A1, ODF2L, ZBTB10, SFRP2, CDCA2, LOC100129520, KHDRBS3, SGSM2, H1-2, FDPS, GLT1D1, GFI1B, APOA2, LY6G6D, CENPK, NME2, ASPDH, GTSE1, SDF4, PLEKHM1, FBXO2, PEX11B, VANGL2,
RNF151, POLR1C, FLOT2, RGS3, BIN1, GTSF1, PLA2R1, NLRC4, TNFRSF13C, KLHL14, DNMBP, WDR45, P2RX7, NFKBIE, TSC22D1, NUFIP1, MPP1, UBE2O, GIN1, SPATA32, ESPL1, HSF4, ZNF488, ANGPTL1, FASTK,
ADAMTS6, NUDT22, GPI, CIT, THAP1, PNMT, LOC101928991, CRABP1, LIMK1, LIN9, SCN9A, C1GALT1, POU2AF2, CAPN3, PSMC2, CDKL4, MRPL33, CSNK2A2, BCAS2, MR1, HSPA14, FAM227A, NDRG4, EDEM1, AFF1,
AVPR2, DAP3, ISYNA1, CPN2, SRSF9, HEPACAM2, PPT1, GPR88, SLCO3A1, SELENOI, DLX5, DNAJC18, TAOK2, RBBP8, DYRK1B, DHDH, NDNF, PKD2L2, OR52I2, RHOT1, KCNA3, NFE2L2, TXNRD2, LVRN, PAQR5,
SUPT3H, KLHL26, DLX2, UXT, TTF2, RTL8C, ANKRD46, XRCC4, CCDC110, FAM180A, HDGFL2, TTC39A, UBE3C, TDRD3, SERPINA1, PSKH1, COL22A1, CLIC5, ATP7A, CCNB2, TMEM185B, TBC1D9B, LRP2, MAP3K20, FAM124B,
HOGA1, SYAP1, SLC16A14, PTGDR2, ZNF365, ATP9B, IFT70B, IL1RAPL2, AQP5, CIB3, ARHGEF16, BARX2, NUCB1, ARID1A, NLRX1, AARSD1, RUNX1, BIRC5, CPNE8, CYP1A1, PSAPL1, COG7, TTC27, TGDS, KLHDC10,
UTP6, TRIQK, CSNK1G3, CSHL1, METTL21A, MAPK3, SPRYD7, TRIM28, ABCB8, CPA6, PLET1, MYH13, NDP, RANBP6, IKBKB, SYCE2, SHQ1, MTCH1, ADGRG4, TXNRD3, PSMD7, AOC3, GBP3, MAP1A, COL15A1,
SCAMP1, UNC13C, ACKR2, BRCC3, GEMIN4, METTL4, IL1R2, HMGB4, BTK, HLX, FECH, RANBP3, BDKRB2, TWIST2, SERPINA10, WNT4, PPCS, COLEC11, HOXB4, SLC33A1, CNTN1, CABP4, CENPP, CLDN9, ADCY3,
TEX44, FBXL21P, NR1D1, LDHD, HMX3, DCSTAMP, MGAT2, MGME1, CTRL, CHM, GTF2A2, ZP2, C19orf67, IL17RC, FOXF1, KIF13B, MRGPRG, NACA, ZFYVE26, KLF6, SUCLA2, WDR55, NKAP, UGT1A6, ERF,
TRIP11, EPRS1, MOSPD3, ELF3, SMURF2, DOK4, XIRP2, ASB1, RPS6KA2, ZC3H8, NUS1, OR4B1, ITSN2, TJP3, KRT17, CCDC61, C3orf38, PRKD3, FIG4, FOXP4, TMEM184B, EPB41L3, KDM6A, HEMK2, TBXA2R,
GPHA2, ELAPOR2, PADI2, PHLDB2, RNF6, RPL13A, FAM20C, SPOCK2, NOL3, RPS6KL1, MBP, PSMA6, ST18, ATP6AP2, DDR1, PIGX, HSF2, FRG1, LNPEP, PURB, NMNAT2, SEC16A, GPRC5B, FGFBP3, ZSCAN12,
SLC15A3, SFRP1, NDUFS8, DPH7, FAF2, TMCO1, CRISP2, EIF6, BCAR1, KANK1, PIK3CG, PDZK1IP1, SRARP, ADPRH, IGSF3, LRP11, C1QTNF6, SOX6, MCM9, ETAA1, PAX9, PARVG, HOXA3, CHEK2, RTKN,
ALPG, SCRN3, USP49, VCP, SLC38A10, STARD10, PRSS50, TADA2A, CYTH2, GBX2, LMX1B, FBP1, SLC25A31, DPYSL5, ALOX5, SLC25A39, SLC9A5, KLHL31, TFEC, TRPC3, NHLRC3, EPHA2, PSMD13, KLHL9, CIDEB,
SUCLG1, TCP11L1, TULP3, ADH5, RPS27A, ZSWIM7, FCER1G, UPK1B, MARCHF1, CATSPER1, HOXD10, GPN2, MLXIP, NFATC2IP, RCC1L, NELFE, CCL20, ARHGEF19, NDUFA7, ZBTB4, PRR23A, FSD1, HOXC13, TMBIM4, SRP14,
LAD1, ZNF208, RPP21, GLDN, DENND3, SELENOP, LILRB4, GFPT2, AKR1D1, PSMD1, OLFM2, CLCC1, TSC22D4, NEK3, MRFAP1, DNASE1L1, RPS18, PGCKA1, PUDP, APC2, LYZL6, C10orf71, CDC73, MARCHF4, BRD2,
FGB, LYPLAL1, PTPRR, CTSS, LYRM9, STMN1, IPO13, GREB1, SOX15, NDUFA1, ASB5, HNF4A, USP50, TRIM14, IL1A, OR4M1, RNF144A, SMIM12, PADI1, CXCR2, RBIS, SH3GLB2, TRAF3, HMBOX1, PDE9A,
UBA2, NRG2, EML6, SASS6, C1orf174, PTGER1, MIX23, SLAMF9, FOXK2, BMPR1B, SEPHS1, SLC22A2, SLC12A4, CD79B, CD109, CAV1, IQCH, CRYBB1, SPMAP2, MTOR, C1orf74, GAS2L1, STX19, LAX1, NR1H2,
OR7A17, TOP3B, LUM, GPX7, AMT, AKAP3, CYP4A11, GJA8, TESMIN, TMEM255B, ERP27, YWHAZ, PTP4A3, FBXO47, RPL27A, SLFN5, NR3C1, FRRS1, VAPB, CPNE6, MBNL3, GALNTL5, LOC728637, RXRG, MYDGF,
IQSEC1, SNX27, CREBZF, IL6R, CLYBL, NECTIN3, STAT4, HTR2B, L3MBTL4, CLCN1, FKBP9, RRP15, MRNIP, NPRL3, CD164L2, PSMA7, AKAP1, WDR70, KCNH2, PPP2CB, GNGT1, CPLX4, PPARG, CXCL16, RFX3,
ATP6V0A4, EPS8L3, LOC102288414, CD3E, TLN1, MORF4L2, ETS1, RLBP1, METTL22, ELOVL6, RBM18, SOS2, TBCD, STAG1, CAMSAP3, WDFY4, CDKN2AIP, SYNJ2BP, ESS2, EMB, SHD, MYC, MBL2, INHBC, CYP2U1,
DPEP3, VCPIP1, ERI1, FAM171B, CCDC97, DPY19L2, TRIM24, ADORA3, ZNF367, SKIDA1, PIK3AP1, SOX8, FGL2, UTP14A, FBXO36, MFSD6L, COPS9, FBXO28, RNF183, MAN1B1, EHMT1, PHACTR3, FSHR, HMX1, WDHD1,
PANX3, ALPK1, SLC40A1, TMPRSS5, BNIPL, RGS14, DPH6, ATG16L1, ZFHX4, SKIC3, ADCK1, DKK4, PSMB6, FBXL13, ARL5B, AEN, S100A5, GPR155, C4orf17, CTDSPL, VPS4A, NEURL1B, ZHX1, LRRC8E, AMZ1,
PIGF, ATP5PB, NUP153, NR5A1, CKAP2L, RTCB, FAM221A, EDF1, SSH2, ACSL4, OR51A7, PHB1, GPN3, LIPH, HNRNPC, SEPTIN10, EFHD1, SRP68, PDIK1L, PDK3, TDRD1, SPESP1, IL13RA1, IDH3G, SH3BGRL3,
EPHA8, PCLAF, NUPR2, SLC26A5, TBC1D8B, RBM44, HIF1A, ZIK1

Low expression (8):
ZNF426 SVEP1 SIKE1 PSMC3IP BCL9 NME6 KIF2B EIF4B

Gene list: superficial stratum of r8BI
